Organism: Homo sapiens
Source: miEAA, miRTarBase mature

microRNAs (22):
- hsa-let-7b-5p
- hsa-miR-192-5p
- hsa-miR-218-5p
- hsa-miR-221-3p
- hsa-miR-32-5p
- hsa-miR-3613-5p
- hsa-miR-484
- hsa-miR-548a-3p
- hsa-miR-548ae-3p
- hsa-miR-548ah-3p
- hsa-miR-548aj-3p
- hsa-miR-548am-3p
- hsa-miR-548aq-3p
- hsa-miR-548ar-3p
- hsa-miR-548az-3p
- hsa-miR-548e-3p
- hsa-miR-548f-3p
- hsa-miR-548g-3p
- hsa-miR-548j-3p
- hsa-miR-548x-3p
- hsa-miR-877-3p
- hsa-miR-92a-3p

microRNA set: NHSL1
